Gene list: ZSWIM8
Species: Homo sapiens
Database: Harmonizome dataset Pathway Commons Protein-Protein Interactions
Description: zinc finger, SWIM-type containing 8.  (NCBI Entrez Gene Database, 23053)
Link: http://www.ncbi.nlm.nih.gov/gene/23053
Set type: interacting protein
Association: protein-protein associations from low-throughput or high-throughput protein-protein interaction data
Measurement: association by data aggregation

Genes (51):
- ACACA (acetyl-CoA carboxylase alpha)
- ADAM22 (ADAM metallopeptidase domain 22)
- AHCYL1 (adenosylhomocysteinase like 1)
- AHCYL2 (adenosylhomocysteinase like 2)
- ATN1 (atrophin 1)
- ATXN1 (ataxin 1)
- ATXN1L (ataxin 1 like)
- AURKA (aurora kinase A)
- CRY1 (cryptochrome circadian regulator 1)
- CSNK1D (casein kinase 1 delta)
- CSNK1E (casein kinase 1 epsilon)
- CUL2 (cullin 2)
- CUL3 (cullin 3)
- DVL2 (dishevelled segment polarity protein 2)
- ELOB (elongin B)
- ELOC (elongin C)
- FAM110B (family with sequence similarity 110 member B)
- FAM110C (family with sequence similarity 110 member C)
- FAM199X (family with sequence similarity 199, X-linked)
- FARP2 (FERM, ARH/RhoGEF and pleckstrin domain protein 2)
- H1-1 (H1.1 linker histone, cluster member)
- H1-6 (H1.6 linker histone, cluster member)
- HMMR (hyaluronan mediated motility receptor)
- KLHDC3 (kelch domain containing 3)
- MCC (MCC regulator of Wnt signaling pathway)
- MTA2 (metastasis associated 1 family member 2)
- NEFH (neurofilament heavy chain)
- NOS2 (nitric oxide synthase 2)
- PER1 (period circadian regulator 1)
- PPP6R3 (protein phosphatase 6 regulatory subunit 3)
- PRDX4 (peroxiredoxin 4)
- PRMT5 (protein arginine methyltransferase 5)
- RASAL2 (RAS protein activator like 2)
- SACK1B (scaffolding CK1 anchoring protein B)
- SACK1D (scaffolding CK1 anchoring protein D)
- SACK1H (scaffolding CK1 anchoring protein H)
- SAV1 (salvador family WW domain containing protein 1)
- SEC13 (SEC13 homolog, nuclear pore and COPII component)
- SEC16A (SEC16 homolog A, endoplasmic reticulum export factor)
- SIRT7 (sirtuin 7)
- SNX22 (sorting nexin 22)
- SNX24 (sorting nexin 24)
- STK3 (serine/threonine kinase 3)
- STOX2 (storkhead box 2)
- TRIM56 (tripartite motif containing 56)
- UBC (ubiquitin C)
- UNC45A (unc-45 myosin chaperone A)
- USP9X (ubiquitin specific peptidase 9 X-linked)
- USP9Y (ubiquitin specific peptidase 9 Y-linked)
- VPS13B (vacuolar protein sorting 13 homolog B)
- WDR5 (WD repeat domain 5)
